abnormal capillary branching pattern
Mus musculus, Mouse Genome Informatics, Mammalian Phenotype annotations of single-gene genotypes

any changes in the placement, morphology or number of divisions of the capillaries

Identifier: MP:0020327
Parent terms: is a abnormal capillary morphology

Genes whose perturbation gives this phenotype (5):
- Wasf2 (WASP family, member 2): Wasf2<tm1Tta>/Wasf2<tm1Tta> PMID:12879075
- Meis1 (Meis homeobox 1): Meis1<tm1Ngc>/Meis1<tm1Ngc> PMID:14713950
- Dll1 (delta like canonical Notch ligand 1): Dll1<tm1Gos>/Dll1<tm2Gos> PMID:19144989
- Adtrp (androgen dependent TFPI regulating protein): Adtrp<tm1.1Clu>/Adtrp<tm1.1Clu> PMID:30571485
- Unc5b (unc-5 netrin receptor B): Unc5b<tm1Matl>/Unc5b<tm1Matl> PMID:15510105
